microRNA set: positive regulation of bone mineralization (GO:0030501)
Species: Rattus norvegicus
Database: miEAA, GO Annotations indirect mature

microRNAs (11):
rno-miR-30e-5p, rno-miR-99a-5p, rno-miR-30a-5p, rno-miR-1-3p, rno-miR-494-3p, rno-miR-130a-3p, rno-miR-34a-3p, rno-miR-30c-5p, rno-miR-30b-5p, rno-miR-290, rno-miR-382-5p
